Serine Measurement
Homo sapiens, Harmonizome dataset DisGeNET Gene-Phenotype Associations

Link: https://www.disgenet.org/browser/0/1/0/C0523888
Set type: phenotype
Association: gene-phenotype associations curated from genetic association studies
Measurement: genetic association by data aggregation from genome-wide association and other genetic association studies

Genes (8):
PSPH, ZNF713, SUMF2, ASPG, CCT6A, PHKG1, CHCHD2, NIPSNAP2
